Transcription factor: TIGD7 (tigger transposable element derived 7)
Species: Homo sapiens
Database: ChEA3 tissue library, lung
Content: genes co-expressed with the factor in samples of this tissue

Co-expressed genes (300):
XRN2, PSMB7, NUFIP1, CEP85, DHRS2, RP11-21I4.3, SMC1B, AACSP1, PCDHA1, ZNF575, CSH2, VN2R19P, EXOSC2, APEX2, GTF2IP6, POLR1B, RP11-167P23.4, PAGE5, NXF2, MAEL, PPAT, HOMER2P1, HTR2C, ZNF256, RP11-754I20.1,
RP11-1109M24.13, COX7B2, IGHVIII-38-1, FMR1NB, MAGEA8, LY6K, BIVM, IMPDH2, MSL3B, RP5-827C21.1, ADGRA3, MTCO2P32, SLC37A3, BRCA1, CRABP2, FOXR2, CTBP2P1, ARL14EPL, ZNF733P, MEIOB, C8orf33, ZNF572, RP11-263F14.3, PDP1, PHF19,
POLR3K, AF186192.5, ZNF232, GAGE13, VN1R85P, EIF3D, CU104787.1, MOCS1P1, ZNF560, NEDD8-MDP1, SERBP1P1, PCDHB6, NIFK, RP11-715L17.1, PTCD2, RP11-88I21.1, SLC25A15P4, RP11-78F17.3, ZNF587B, CHMP7, RP11-20I20.1, STEEP1, PSMD5, NETO2, DBF4,
RFC1, ATP8B3, NUP54, TCAM1P, SUPT16H, PCDHA7, ZNF229, HNRNPDLP4, SH3GL1, FOXRED2, PCDHA2, ZNF577, AC018696.1, TUFMP1, RAC1P9, GLMN, PPFIA3, BAGE5, ATP5ME, RP11-344E13.1, RNF17, MALSU1, RP4-796I17.5, MAGEA12, RP11-589M2.1,
JPT1, PCDHA3, PAICS, NOL11, DNAAF10, DDX10, OR13Z1P, CCT3, MAD2L1, OR8A1, OR13Z2P, RFWD3, DHX15, RP11-568J23.1, DCUN1D5, AL662852.1, AL929561.1, BX248413.1, CR388407.1, CR547123.1, CR933783.1, AC019097.7, MTND2P24, MTNAP1, ANLN,
CSAG1, OR56A1, ENO1, RADIL, POLR2M, OR6L1P, MAP7D3, FTCD, SYCE1, COX19, XAGE1B, CDC23, DUSP5P1, OR8Q1P, GRIN1, OR56A3, IGHVIII-44, ZNF418, ZNF222, RP11-592P9.3, MAGEA2, CDCA4, SLC35F2, NANP, DSCR8,
AC009237.11, GTF2H3, PINX1, KARS1, MTHFR, COA4, C19orf25, PCDHGA2, RNF212, IGHVII-46-1, PANX3, AC007390.4, HCG4B, CLNS1A, AC096649.1, MATN4, HNRNPC, ZNF528, NSUN2, BUB1, PGAM1P7, AC074338.5, NDUFB1P1, LETM1P2, PGM2,
AC074117.13, ZNF879, ZNF841, RP13-24G8.2, TRAIP, CTC-661I16.2, GTF3C5, RPS2P39, HIGD1AP1, AC025750.7, GART, RUSC1, KNSTRN, MRPL52, UROS, IGHVII-43-1D, EXO5, RP11-21I4.2, ZNF300, CNTNAP4, FBXO46, PWP2, RACGAP1, PSMB5, CCNB3,
MIS18A, MRPL1, RP11-572M11.2, SNX18P24, SF3B6, RP13-210D15.1, TRAJ10, NAP1L6P, MBOAT2, METAP1, CCNP, RP3-344J20.3, HDGF, CTC-512J12.7, MRGBP, SHBG, DENR, KASH5, FTSJ3, ZNF676, XAGE1A, ZIK1, ZNF134, FBXO36P1, EIF3B,
TPX2, LRIF1, OR51B4, GBA3, CT83, ACTL6A, ASCC3, RP13-824C8.2, EIF4A1P12, CCT5, RPS26P28, SMG5, HSP90AB1, MRPS21, CCNA2, DEPDC1B, RP11-72M10.4, CNN2P2, PRPF40A, EEF1G, WDR59, SNRPB2, TRMT61A, PCDHB15, CCT4,
TRAJ34, RP11-820K3.3, RPL35, UBA6, GALNT9, MAGEA3, CTD-2062A1.2, MAN1B1, RP4-635E18.9, CDC20, TBC1D20, AGPAT4, MRPL11, APOOP2, AC009237.2, DDX55, NOC2L, AC007325.4, HARS1, GTF2IP8, NUF2, UQCC2, GOLGA6L16P, WDR3, CIAO1,
MAEA, PTP4A1P2, AC138645.1, MRPS30, NOB1, ZNF280C, FER1L4, EIF3H, MTCO1P53, CRYGS, RNASEH1P1, COG4, IQGAP3, EIPR1, DCAF16, SORD, PRMT5, AC009237.8, RP11-311P8.2, RP11-542C16.2, NIPSNAP1, ZNF165, SYNGR3, TTC9C, TARS1
